# sorbitol-6-phosphatase activity

Organism: Saccharomyces cerevisiae S288C
Source: Gene Ontology annotations
Aspect: molecular function
Evidence codes: EXP inferred from experiment; IBA biological aspect of ancestor; IDA direct assay; IEA electronic annotation

Catalysis of the reaction: D-glucitol 6-phosphate + H2O = D-glucitol + phosphate.

Genes annotated directly (1):
- PYP1 (putative phosphoric monoester hydrolase): enables, EXP PMID:24374639; IDA PMID:30240188; IEA; IBA

Identifier: GO:0050286
Parent terms: is a phosphatase activity
